Relations of Homo sapiens OSGEP in MSigDB transcription factor motif sets, through Pathway Commons

OSGEP has its expression controlled by ARNT; LEF1; MYC; SREBF1.